Organism: Homo sapiens
Source: Enrichr library Rare Diseases GeneRIF ARCHS4 Predictions
Set type: genes associated with a disease
Resource: https://www.ncbi.nlm.nih.gov/gene/about-generif

Genes (200):
OTC, DGAT1, SLC28A1, MIA2, FABP2, ASGR1, CDHR2, AGT, ENTPD5, ITIH2, CDHR5, CFB, PAH, ACOX1, MEP1B, PTPRH, AKR7A3, ITIH3, PAPSS2, FXYD2, AOC1, VIL1, DEPP1, ANPEP, NR1I2,
APOH, AMBP, CYP2J2, ANXA4, SLC7A9, CLCA1, GLYCTK, CREB3L3, SEMA4G, CYP4F12, HADH, ADH6, SLC10A2, TPD52, APOBEC1, C5, CHDH, PLS1, F10, OLFM4, CYP3A5, SAR1B, SLC38A4, RNF128, CYP4F2,
PCK1, ASGR2, PLA2G12B, MST1, RBP2, HNF4G, ABCG5, MEP1A, SEC16B, C1orf115, TMEM176B, DPEP1, TMEM176A, KHK, SLC23A1, SERPINF2, CYSTM1, APOC3, TM4SF5, ALDOB, PROC, SLC5A1, SLC15A1, AADAC, CPE,
SERPIND1, RP11-407N17.3, TMEM45B, HKDC1, ABCC6, F11, GPX2, GUCY2C, CPO, MUC17, SERPINA3, RIN2, CFI, SLC5A9, PDZK1, GSTA1, ELAPOR1, SLC13A2, TMIGD1, GUCA2A, XPNPEP2, SCG5, NR1H4, TTC22, IL22RA1,
TTR, EPS8L3, CLRN3, C2, ERO1B, AMN, EPHX2, FAM3B, UGT2A3, HHLA2, HEPACAM2, SLC6A19, RP11-903H12.5, APOA4, MYO1A, G6PC1, CHGB, HGD, SLC7A2, SLC39A5, MAN1A1, DPP4, EPB41L4B, C4A, PBLD,
PRAP1, SMIM22, KCNK16, SLC30A8, F2, PCSK1, FGL1, SELENOP, ANG, MAOA, GDA, PCK2, SCGN, SERPINA1, NR0B2, MOGAT2, G6PC2, ABCC8, TMEM236, PRR15L, MISP, MUC13, QPCT, RAB17, SLC51B,
UNC5CL, BTNL3, GOLT1A, MTTP, TRIM15, RBP4, EPCAM, ACE, TMED6, GJB1, ISX, C3, MYO5B, SLC39A14, TMEM82, ENPEP, VNN1, FMO5, PIPOX, CES2, ENTPD8, GBA3, CDH17, PRODH2, TMEM59,
SLC38A3, GC, PTPRN, ABCG8, FABP1, GPX3, CRYL1, ACSL5, HPN, CYP2C18, REG3A, A1CF, SSR4, TMEM37, AGFG2, INS-IGF2, USH1C, MLXIPL, HSD17B2, CHP2, CCL15-CCL14, SLC17A4, UGT2B7, HNF4A, SMPDL3A

Gene list: Maturity-onset diabetes of the young
